GO term: cAMP response element binding
Species: Gallus gallus
Database: Gene Ontology annotations
Description: Binding to a cyclic AMP response element (CRE), a short palindrome-containing sequence found in the promoters of genes whose expression is regulated in response to cyclic AMP.
Identifier: GO:0035497
Synonyms: cAMP-responsive element binding; CRE binding; cyclic AMP response element binding; cyclic-AMP response element binding; cyclic-AMP-responsive element binding
Parent terms: is a RNA polymerase II cis-regulatory region sequence-specific DNA binding
Aspect: molecular function
Evidence codes: IBA biological aspect of ancestor; IEA electronic annotation

Genes annotated directly (3):
- ATF2 (activating transcription factor 2): enables, IBA; IEA
- ATF7 (activating transcription factor 7): enables, IBA
- CREB3L1 (cAMP responsive element binding protein 3 like 1): enables, IBA

Genes annotated directly: enables, IEA (4):
- ATF4 (activating transcription factor 4)
- E4F1 (E4F transcription factor 1)
- JUN (Jun proto-oncogene, AP-1 transcription factor subunit)
- NR4A3 (nuclear receptor subfamily 4 group A member 3)
